microRNA set: single-stranded DNA exodeoxyribonuclease activity (GO:0008297)
Species: Mus musculus
Database: miEAA, GO Annotations indirect mature

microRNAs (1):
mmu-miR-452-5p
